# POU2AF1 (POU class 2 homeobox associating factor 1)

Organism: Homo sapiens
Source: ChEA3 tissue library, pancreas
Content: genes co-expressed with the factor in samples of this tissue

Co-expressed genes (300):
KLRD1, TPH2, ERVW-1, KYNU, KIAA2012, CCDC125, RP5-1000K24.2, NTRK3, SLC14A2, FGF13, RP11-402K9.1, HLA-L, CYB5R5, AC008072.1, APOL4, AKR1B15, CFAP92, AL023806.1, GALR1, PATE4, IGFL4, KLF8, KCNV1, GADL1, CDH8,
ANKRD20A19P, TTC34, RP11-169L17.3, ZNF200, SLC2A5, TEX9, CAPS2, INO80C, ZNF670-ZNF695, KCNB1, REXO1L1P, CECR7, STK33, ALG11, OR11A1, OR7E94P, RP11-726G1.1, CHP2, TOGARAM2, GRIN2B, DNAH11, SHISA9, CTCFL, SLC22A25, ABCD1P2,
CPN2, C4BPB, SHC4, SFTPB, ZAN, PCDHA4, GOLGA8R, SLCO1A2, RP11-10O17.1, RGR, CYB5R4, SPATA31E2P, RDH16, KIR3DX1, ZC3H11D, RP11-12A20.6, ACSM2A, NEGR1, HELB, ROCK1P1, ABCA9, ZNF562, USP17L2, ADH4, CFAP69,
TBC1D29P, MTRFR, KATNAL2, SLC27A5, DLGAP2, HTRA4, RP11-307A17.2, ACSM5P1, MYORG, RP11-104C4.2, RP5-1063M23.3, EPS15P1, DNM1P34, SUCLG2P4, AC008132.13, RP11-9J18.1, ZNF519, TTC7B, WTIP, ZNF646P1, SMAD2, NOBOX, ANKLE1, POTEC, MGAT4C,
HNRNPA1P54, MRPS5, DMRTC2, ZKSCAN3, ZNF470, MED9, DNM1P51, OLA1P3, CACNB4, MCF2L2, CT476828.21, CT476828.5, LECT2, NPAP1P4, SPATA31D2P, LILRB5, FAM90A2P, DYNAP, RP11-432M8.5, USP17L23, RP11-124L9.2, CT476828.20, LINC00680, PCSK5, SPATA31B1P,
OR14C36, LMAN1L, DNAAF4, RP11-455G16.1, BX004987.1, SLC7A15P, MTO1, CCDC144NL, B4GALNT2, TPCN2, WDPCP, C12orf60, SMG1P7, OR9G3P, PATE2, UTS2B, RP11-74M13.4, AC009299.4, CASP10, SPATA31A3, RILPL2, CLN5, WDR89, SPATA31E1, LINC02898,
MTND2P20, USP6, KLHL33, ACBD7, RP11-395L14.13, PRDM7, POLR1HASP, CYP4A11, CICP11, FTO, EFCAB12, LRTM2, PARP15, LRRTM4, TCP10L3, CMSS1, RP11-114H7.2, ACOT11, MYCLP2, NOS2P3, SULT1C5P, SPATA31D5P, USP17L15, MOXD2P, ABCA6,
ANTXRL, SHANK1, C2CD3, SLC22A20P, CSPG4P12, PLA2G2F, HERC2P4, PPP1R26P2, SIRPB1, AZGP1P1, ABCA13, USP17L7, CLUHP11, FYB2, TTC24, KLK3, MYO15A, LILRB4, CHAT, C12orf76, FPGT-TNNI3K, RP11-822E23.6, FOXD4L5, REXO1L6P, GOLGA6L22,
ABCC11, RP11-452D2.2, GLIPR1L2, OTOG, TMC2, SIGLEC8, GSTM2, FAM169BP, RP11-536C10.21, AGBL1, DUX4L26, CCDC27, COL20A1, GOLGA2P11, CCDC122, FAM221A, SLC24A4, PPIP5K2, MYH13, C1QTNF9, ZNF445, ZNF788P, HLA-V, DNAJB8, AC105342.1,
DDHD1, HLA-DQA1, CYP2E1, PABPC1P8, SRRM4, ACSBG1, MS4A6A, SLC6A10P, KCNE1, CA5A, ARHGAP28, SPATA31A7, DUX4L34, RARRES2P7, SERPINA13P, TUBB8, FP325317.1, CDKL5, SPEF2, MPP4, CNGB1, C16orf78, CYP2G2P, RPL3L, TBC1D3P5,
KRT71, ST8SIA5, MYO5BP3, LPO, HTN1, H1-4, PRAMENP, KCNA1, RP11-554D14.1, DUX4L45, KLK2, CICP8, ACSM2B, ROPN1, RP11-813B8.1, SLC22A12, RCVRN, ZIC4, CH507-254M2.6, CKBP1, SPATA31D1, MTCO1P1, RP11-794P6.2, RP11-548K12.5, LPA,
MYO18B, RP13-580B18.2, ASB3, KIN, AMDHD1, PRR20A, PRR20B, PRR20D, PRR20E, RP11-232A1.2, MUC7, PEAK1, KHDC1, ACE3P, GPR26, HNRNPCL3, GRM6, ADGRE2, SLC29A4P2, KRT42P, RP11-775L16.1, MED15P7, C4orf50, RNFT2, RP11-69H7.2
